Usher syndrome type 3A
Homo sapiens, GenCC gene-disease validity submissions

Identifier: MONDO:0010170

Genes (1):
- CLRN1 (clarin 1): strong (autosomal recessive, Labcorp Genetics (formerly Invitae)) PMID:282850 PMID:11524702; definitive (autosomal recessive, G2P) PMID:9719374 PMID:11524702
